microRNA set: Gm12212
Species: Mus musculus
Database: miEAA, NPInter mature

microRNAs (7):
mmu-miR-129-2-3p, mmu-miR-1962, mmu-miR-351-5p, mmu-miR-485-5p, mmu-miR-6367, mmu-miR-6394, mmu-miR-668-3p
